complete generalized lipodystrophy
Homo sapiens, DISEASES (Jensen lab), knowledge channel; confidence from 1 to 5

A lipodystrophy that is characterized by complete loss of adipose tissue.

Identifier: DOID:0080298
Parent terms: is a lipodystrophy
Child terms with annotated genes: congenital generalized lipodystrophy (6)

Genes annotated directly (2):
- PCYT1A (phosphate cytidylyltransferase 1A, choline): confidence 4, UniProtKB-KW
- KCNJ6 (potassium inwardly rectifying channel subfamily J member 6): confidence 4, UniProtKB-KW

Genes annotated directly: confidence 5, MedlinePlus | confidence 4, UniProtKB-KW (4):
AGPAT2, BSCL2, CAV1, CAVIN1
